MS4A13 (Homo sapiens): relations recorded in curated interaction databases

MS4A13 interacts with AQP2 (IntAct/BioGRID) [PMID 32296183]; AQP6 (IntAct/BioGRID) [PMID 32296183]; ASGR2 (IntAct/BioGRID) [PMID 32296183]; ATP6V0E1 (IntAct/BioGRID) [PMID 32296183]; BEST1 (IntAct/BioGRID) [PMID 32296183]; BIK (IntAct/BioGRID) [PMID 32296183]; CBARP (IntAct/BioGRID) [PMID 32296183]; CD79A (IntAct/BioGRID) [PMID 32296183]; CLDN7 (IntAct/BioGRID) [PMID 32296183]; CREB3L1 (IntAct/BioGRID) [PMID 32296183]; CREB3L3 (IntAct/BioGRID) [PMID 32296183]; DAGLA (IntAct/BioGRID) [PMID 32296183]; EBP (IntAct/BioGRID) [PMID 32296183]; EDA (IntAct/BioGRID) [PMID 32296183]; EREG (IntAct/BioGRID) [PMID 32296183]; ERGIC3 (IntAct/BioGRID) [PMID 32296183]; EVA1A (IntAct/BioGRID) [PMID 32296183]; FAM209A (IntAct/BioGRID) [PMID 32296183]; FAM210B (IntAct/BioGRID) [PMID 32296183]; FFAR2 (IntAct/BioGRID) [PMID 32296183]; GJA4 (IntAct/BioGRID) [PMID 32296183]; GJA5 (IntAct/BioGRID) [PMID 32296183]; GJA8 (IntAct/BioGRID) [PMID 32296183]; GJB1 (IntAct/BioGRID) [PMID 32296183]; GJB5 (IntAct/BioGRID) [PMID 32296183].
MS4A13 interacts with GJB6 (IntAct/BioGRID) [PMID 32296183]; GJC3 (IntAct/BioGRID) [PMID 32296183]; GPR152 (IntAct/BioGRID) [PMID 32296183]; HERPUD2 (IntAct/BioGRID) [PMID 32296183]; JSRP1 (IntAct/BioGRID) [PMID 32296183]; KCNMB4 (IntAct/BioGRID) [PMID 32296183]; KLRC1 (IntAct/BioGRID) [PMID 32296183]; LHFPL5 (IntAct/BioGRID) [PMID 32296183]; LRRC3B (IntAct/BioGRID) [PMID 32296183]; MMGT1 (IntAct/BioGRID) [PMID 32296183]; MS4A3 (IntAct/BioGRID) [PMID 32296183]; NPDC1 (IntAct/BioGRID) [PMID 32296183]; ODF4 (IntAct/BioGRID) [PMID 32296183]; POMK (IntAct/BioGRID) [PMID 32296183]; RAMP1 (IntAct/BioGRID) [PMID 32296183]; RHCG (IntAct/BioGRID) [PMID 32296183]; RNF185 (IntAct/BioGRID) [PMID 32296183]; SCN3B (IntAct/BioGRID) [PMID 32296183]; SLC12A7 (IntAct/BioGRID) [PMID 32296183]; SLC13A4 (IntAct/BioGRID) [PMID 32296183]; SLC16A2 (BioGRID) [PMID 32296183]; SLC18A1 (IntAct/BioGRID) [PMID 32296183]; SLC30A2 (IntAct/BioGRID) [PMID 32296183]; SLC39A2 (IntAct/BioGRID) [PMID 32296183]; SLC7A1 (IntAct/BioGRID) [PMID 32296183].
MS4A13 interacts with SPAG4 (IntAct/BioGRID) [PMID 32296183]; SSMEM1 (IntAct/BioGRID) [PMID 32296183]; TBXA2R (IntAct/BioGRID) [PMID 32296183]; TLCD4 (IntAct/BioGRID) [PMID 32296183]; TM4SF18 (IntAct/BioGRID) [PMID 32296183]; TMC4 (IntAct/BioGRID) [PMID 32296183]; TMEM14B (IntAct/BioGRID) [PMID 32296183]; TMEM237 (IntAct/BioGRID) [PMID 32296183]; TMEM52B (IntAct/BioGRID) [PMID 32296183]; TMEM74 (IntAct/BioGRID) [PMID 32296183]; VSIR (IntAct/BioGRID) [PMID 32296183].